Regulator: E4f1 (E4F transcription factor 1)
Species: Mus musculus
Database: RegNetwork

Targets (2):
- Gmeb2 (glucocorticoid modulatory element binding protein 2)
- Nfe2 (nuclear factor, erythroid derived 2)
